# phosphatidylinositol acyl-chain remodeling

Organism: Gallus gallus
Source: Gene Ontology annotations
Aspect: biological process
Evidence codes: IBA biological aspect of ancestor

Remodeling the acyl chains of phosphatidylinositol, through sequential deacylation and re-acylation reactions, to generate phosphatidylinositol containing different types of fatty acid acyl chains.

Genes annotated directly (3):
- AGPAT5 (1-acylglycerol-3-phosphate O-acyltransferase 5): involved in, IBA
- LPGAT1 (lysophosphatidylglycerol acyltransferase 1): involved in, IBA
- LCLAT1 (lysocardiolipin acyltransferase 1): involved in, IBA

Identifier: GO:0036149
Synonyms: phosphatidylinositol acyl-chain remodelling
Parent terms: is a phosphatidylinositol metabolic process
